Organism: Macaca mulatta
Source: Gene Ontology annotations
Aspect: biological process
Evidence codes: IBA biological aspect of ancestor; IEA electronic annotation

Genes annotated directly (1):
- GJB2: involved in, IBA; IEA

Genes annotated directly: involved in, IEA (4):
GJA5, GJB6, GJC1, GJD3

GO term: gap junction assembly
Assembly of gap junctions, which are found in most animal tissues, and serve as direct connections between the cytoplasms of adjacent cells. They provide open channels through the plasma membrane, allowing ions and small molecules (less than approximately a thousand daltons) to diffuse freely between neighboring cells, but preventing the passage of proteins and nucleic acids.
Identifier: GO:0016264
Parent terms: is a cell-cell junction assembly
